microtubule plus-end binding
Candida parapsilosis CDC317, Gene Ontology annotations

Binding to the plus end of a microtubule.

Identifier: GO:0051010
Parent terms: is a microtubule binding
Aspect: molecular function
Evidence codes: IEA electronic annotation

Genes annotated directly (1):
- CPAR2_201100 (uncharacterized protein): enables, IEA
